NSC-130813
Homo sapiens, DGIdb

Targets (10):
- BLM (BLM RecQ like helicase): DTC
- CBX1 (chromobox 1): DTC
- CYP1A2 (cytochrome P450 family 1 subfamily A member 2): DTC
- FEN1 (flap structure-specific endonuclease 1): DTC
- KDM4A (lysine demethylase 4A): DTC
- POLK (DNA polymerase kappa): DTC
- RACGAP1 (Rac GTPase activating protein 1): DTC
- RAD52 (RAD52 DNA repair protein): DTC
- SMAD3 (SMAD family member 3): DTC
- WRN (WRN RecQ like helicase): DTC
